Organism: Sus scrofa
Source: Gene Ontology annotations
Aspect: biological process
Evidence codes: IBA biological aspect of ancestor; IEA electronic annotation; ISS sequence or structural similarity

Genes annotated directly (1):
- EFNA1 (ephrin A1): involved in, IEA; ISS; IBA

Genes annotated directly: involved in, IBA (7):
EPHB6, EPHA5, EPHA6, NCK1, EPHA10, CHN1, EPHB2

Genes annotated directly: involved in, IEA (9):
ABL1, CDK5R1, CRK, EPHA1, EPHA2, EPHA3, EPHA8, PTPN11, RASA1

Genes annotated directly: involved in, IEA; IBA (6):
EFNB1, EFNA4, EFNB2, EFNA3, EFNA5, EFNA2

Genes annotated directly: involved in, IBA; IEA (6):
ANKS1A, EPHA4, EPHA7, EPHB1, EPHB3, EPHB4

GO term: ephrin receptor signaling pathway
The series of molecular signals initiated by ephrin binding to its receptor, and ending with the regulation of a downstream cellular process, e.g. transcription.
Identifier: GO:0048013
Synonyms: Eph receptor signaling pathway; Eph receptor signalling pathway
Parent terms: is a cell surface receptor protein tyrosine kinase signaling pathway
